Set: ghost
Species: Homo sapiens
Database: Harmonizome dataset TISSUES Text-mining Tissue Protein Expression Evidence Scores
Description: A red blood cell that has lost its hemoglobin. (BRENDA Tissue and Enzyme Source Ontology, BTO_0000516)
Set type: tissue
Association: protein-tissue associations from automated text-mining of biomedical literature
Measurement: association by text-mining

Genes (228):
SLC4A1, EPB41, DNAH8, ANK1, GYPE, CALM3, CALM2, CALM1, MGAM, TPM1, GPR15, SLC4A3, ALB, CCR5, ADCY4, GAPDH, ADCY7, ACHE, ADCY5, LPO, CALD1, ADCY1, CAT, ADCY3, ADCY9,
ATP11A, ADCY8, SPTB, ADCY10, ADCY6, PLA2G1B, ADD2, FTL, FTH1, SLC2A1, PEX14, SLC25A17, LYZ, CYB5A, RD3, ABCD3, PEX1, JRK, PEX3, CXCR6, CCR3, INS, DNM2, CD4, SOD2,
ANXA7, SPTA1, NT5E, DBR1, G6PD, PKLR, PALMD, PGK1, DMTN, ATP12A, ATP4A, CSN1S1, LINS1, GYPC, PKM, PEX26, SLC18A2, AKR1B1, PEX6, PEX10, PEX2, ADA, MAPT, SIVA1, ADCY2,
GPX4, GPX5, DNASE1, STOM, GPX1, MMP20, TANC1, TMOD4, INSR, IVL, ADD1, CMAS, PISD, ATP2B1, DECR1, CPSF6, PIGA, SCN2A, OTOA, POMC, PEX12, ALPG, ALPL, HK1, ALPP,
SEC23B, GLB1, B3GNT3, CYB5R5, TDRD6, PEX16, COX6CP4, PEX13, CLEC2A, AMELY, ALDOC, AMELX, CYB5R4, ALDOB, RHAG, NXT1, CYB5R1, AQP1, CYB5R2, CCR1, CCR2, CD59, CA2, GNPAT, PIP5KL1,
PALM, NEU3, CD79A, TF, GCG, SLC26A8, TTN, DBH, PIP5K1A, C8B, ALDOA, NLRP4, PLA2G15, CTDSP2, GYPA, STOML2, CTSD, MDH2, IGKV1D-42, MAEL, PIP5K1B, MDH1, PIP5K1C, CACNB4, LGALS7,
GLTP, CD55, ATP8A1, VPS13A, KNTC1, TPI1, MSTO1, SEC24B, FYB1, FXYD2, CYP2A13, BCHE, GSR, SLC9A1, KITLG, SLC6A7, ATP2B2, TBK1, EMC3, ODAM, CAST, AMTN, ANXA6, AK1, KEL,
ZDHHC23, RNASEH2A, CTSC, ABCD2, ENAM, RIPK4, SRGN, ADD3, KRT19, PPT2, CTSE, CCR8, CHRNE, SPEN, PRSS58, CDAN1, AMBN, SLC26A7, ACP3, AADACL3, ICAM4, SON, SCP2, TYR, RHD,
RBM15, ACAA2, PTPN1, CLNS1A, PNPO, ANXA4, CA4, COX5A, MAGEE1, EPB41L2, FADS1, SRI, TFRC, ITGA2, PNPT1, TMOD1, GP2, NFYB, ACKR1, SMPD2, PFKM, DLST, PRSS1, GNA15, H2AC20,
H2AC19, H2AC18, SAMM50
